ZNF114 (zinc finger protein 114)
Homo sapiens, ChEA3, GTEx co-expression library

Content: the 300 genes whose expression follows the factor's most closely across GTEx samples

Co-expressed genes (300):
TSHR, TG, FOXE1, INPP5J, PAX8, SLC5A8, IYD, NKX2-1-AS1, HIRA, PDE8B, LINC01571, SLC26A4, ZNF804B, SLC12A8, TPO, COL23A1, RMST, NKX2-1, LINC01508, LCN12, CRYGN, SLC26A7, LINC02036, PRTG, RCBTB1,
GRK1, LIPG, PLEKHH1, C16orf89, RGL3, SLC25A29, KCNJ16, LNCNEF, SNX5, KLHL14, EPOR, HHEX, GOLGA8M, PBX4, ZNF486, GAL3ST3, BMP8A, DNAAF4, TPMT, MIR3907, SNX22, TCERG1L, MTCH1, TXNL1, DRC11,
SFTA3, FAM167A, MPPED2, SNX1, PKHD1L1, WDR72, ZBED2, KATNAL2, IFT25, RAB11B, SALL1, LRP2, CTSB, SPRING1, DIO1, PLVAP, CRABP1, IVD, RHPN1, MROH1, ENTREP1, NPNT, DGKI, LINC01444, PRKX,
HOOK3, LINC00336, CANX, LPCAT2, MGAT4C, CALR, SHISA2, ATP8A1, TLE6, ATP13A4, SUCNR1, SALL4, GFRA2, AGRN, AFAP1L2, CPQ, HSP90B1, UST, LINC00896, CLN5, SLC4A5, NEBL-AS1, TMEM243, DIO2, FSCN2,
KCNC3, GLCCI1, DEFB131A, ADGRG1, RAP1GAP, RASSF4, RNF170, PLA2G6, IFT140, PARM1, SDC2, MESD, PLEKHG4B, ZNF737, IPCEF1, LRP8, MSANTD2, GLIS3, FRMPD3, TCERG1L-AS1, LINC01806, SDCCAG8, C16orf46, VEGFA, BMP7,
FGFRL1, SLC4A11, APLP2, ZNF90, CSGALNACT1, TMEM50B, PDIA3, MBIP, LINC01886, S100A13, TDRP, TFF3, ST3GAL5, SLC39A10, GOLGA8B, DUOX2, MT1F, ZC3H7B, PRDX1, PLPP3, PATZ1, YY1, SPRED1, PCED1A, ID4,
RTN4RL2, TMED4, SEPHS1, LINC01586, ZNF680, SLC16A11, RAG2, GGT2P, CMTM4, WWOX, AKT2, GOLGA8Q, AHI1-DT, JUN-DT, PPP1R13B, PLA2R1, FLT4, AMELY, TMEM267, SEMA3D, SLC17A5, ABHD12, LY6S-AS1, KNSTRN, PCSK2,
MUC15, HSD17B4, MLLT3, FNDC1, LRRC75B, MHENCR, APTR, PEF1, KATNIP, SCUBE3, RIOX2, UNC5C, DZANK1, POLI, WDR86, LIPI, GGT3P, AP1S3, PTPN9, DMRT3, ST3GAL1, RAB36, OR11L1, LINC01315, TMEM147-AS1,
LRP1B, MTERF4, SEC62, TMT1A, TMEM184C, FLT1, STX12, FREM2, PREX2, GNAS, TBL1XR1, GRID1, PDIA4, ZMAT4, GOLGA8A, NEK8, REEP5, LINC01834, LINC01789, DCTD, CLUL1, USP51, KCNIP3, RECQL5, EPM2AIP1,
ARAP2, KHDRBS2, ELMO1, USP49, SEC24B-AS1, ASAH1, ZMAT1, MBD6, ZYG11A, OR2A1, TBL1Y, WFDC8, BCL2, C10orf95-AS1, SORD, IQCK, AFF1, ADM2, ZNF154, FBN3, ZNF682, CPAP, AARS1, SELENOF, ZMIZ2,
KDR, TRMT9B, ATN1, DRC8, ATP6AP2, APP, KDM1B, HSDL1, ZFP62, LINC00847, PAPOLG, FRAS1, OR2A42, RAPGEF3, MIR135A2, TCTA, SMAD9, GLIS3-AS1, SACM1L, GNA14, CADM1, ZNF626, TRIB1, ZNF664, PIGQ,
LUC7L, SNX4, IL15, FAM218A, SORD2P, ZNF606, HSBP1, SEPTIN2, OR2T33, SLC48A1, ESAM, RING1, LUC7L2, BCAM, ZNF254, WDR6, OSBPL3, LPGAT1, DAPK2, PABPC1L, CREB3L2, ZNF528-AS1, TCTN1, ARHGAP8, KRT7
